Organism: Homo sapiens
Source: Enrichr library Rare Diseases AutoRIF ARCHS4 Predictions
Set type: genes associated with a disease
Resource: https://amp.pharm.mssm.edu/geneshot/

Genes (200):
SMG5 EIF4G1 MTARC2 SLC2A2 AMBP AC013461.1 OGDH FGG F9 HDLBP TAOK2 DPYS SLCO1B1 HRC HPD FGL1 NKX2-5 UBR4 MYBPC3 UNC45B MAT1A FTCD ACSM5 LAMC1 UGT2B10
HPN NID1 PALM2AKAP2 CFHR2 CDC42BPB RP5-966M1.6 NFE2L1 SERPINC1 TNS2 TANC1 H6PD GJB1 AFM F11 PLG PTPRM TEAD1 ANKRD52 HPX AGT HSPB7 C8B CTNND1 BAAT SAA4
SMAD6 F13B MYOCD PC C4BPA CYP2D6 SLC39A7 MTND4P20 NDST1 VTN TNNT2 UGT2B4 SLC4A2 CFH UGT2B7 SLC41A1 MYL3 GTF3C1 ITIH1 CLUH DAG1 CYP2C8 CYP2E1 HPR GATA4
ORM2 CGNL1 CPB2 MMP15 C1R AGXT C8A TDO2 NOMO1 CFB RRBP1 CSRP3 TMPRSS6 KNG1 MYOM1 CFHR5 HSD17B6 ATRN CYP4A11 CYP8B1 CFHR3 ALPK2 PROC INHBC MAOB
C4B ABL1 ATP2A2 F7 ARG1 PKP2 PDLIM5 ACTN2 POPDC2 SPTBN1 SERPINF2 SNTA1 AOX1 AGXT2 COL18A1 ITIH4 ABCG8 MYOZ2 C5 ADCY6 POR ASGR2 ABCB4 ACOX2 SEC16B
SNX33 LIMS2 SMYD1 MYL4 UGT1A4 F2 GYS2 ALB SLC22A1 SLC39A14 FHOD3 CYP2J2 MST1 MAP4 SERPINA4 NEBL HUWE1 SLC12A4 SLC22A7 RP4-608O15.3 AKR1C4 PON1 FGB ALDH4A1 ADH6
HAO1 LDB3 RP11-415I12.2 C3P1 C1S CFHR4 ITIH3 TMEM63B SCN5A LAMB2 LRP5 ACOT12 SLC38A3 C6 HGFAC XIRP1 C4A ARHGAP35 SLC25A47 SH3PXD2A CYP2C9 MFN2 ORM1 SAMD4A PPP1R12B
SERPINA5 PXDC1 ZC3H7B UROC1 C9 MYL7 FGA KIF13A PAH PLN LDHD KIF1C OTC ANKRD1 ANG APOH TSPAN9 LAMB1 MBL2 DAB2IP ANGPTL3 ADH1A APOA5 PRODH2 APOC4-APOC2

Set: Ventricular septal defects
